# SETBP1 (SET binding protein 1)

Organism: Homo sapiens
Source: ChEA3 tissue library, retina
Content: genes co-expressed with the factor in samples of this tissue

Co-expressed genes (300):
TOX3, CNTNAP4, ZNF423, TCF4, ZNF521, CACNG5, CECR2, ZNF532, MYT1, NOL4, ASXL3, RHBDL3, NEXMIF, HELZ, ADARB1, PAK3, BPTF, ARK2C, PHLPP1, ABAT, ZKSCAN2, VSTM2B, PCDH11X, PAK5, ADAMTS18,
CDH20, IGF1R, MSI2, KAT6A, SEMA6A, ULK2, CDK5R1, NLGN4X, RNF38, PCDH19, VEZF1, KCNAB3, RAX, SALL3, MARF1, CDH7, KAT6B, CTCF, ZDHHC8BP, EPB41, DACH1, CELF4, ZNF776, NRCAM, NCAM1,
SEPTIN6, SRGAP3, DLL4, RP11-382A20.3, BCOR, POGZ, LGI4, AUTS2, YPEL1, ZNF608, PIAS1, PTCH1, ASTN1, MAP6, IQCN, SIN3A, CADM3, ZNF594, ZSWIM5, TCF12, KMT2E, GABPB1, CASTOR3P, ZNF135, LRRC37B,
CD200, MYO15B, SEZ6L, ARHGEF7, ZNF397, TBX2, INPP5F, DLG2, KMT5B, TMOD2, EPM2AIP1, UBN2, WSB1, PTPRO, SSBP3, MBTD1, KIZ, ZNF154, ZIC3, RFX7, ZSCAN29, POLI, ZNF609, SECISBP2L, GABBR2,
LRRC37BP1, HUNK, NKD1, KIF1B, RND2, DNAAF9, TAOK1, C3orf70, PARP6, CELF2, PHF10, DSCAM, ZNF528, MSI1, KLF12, TMTC2, EML1, MOB3B, ZNF254, RUNX1T1, GSE1, CXXC4, ZNF559-ZNF177, ZKSCAN8, MLLT10,
VN2R10P, NHS, MUM1, ZNF624, DCLK2, ZIK1, YLPM1, NOVA1, KIF5C, SRRM4, PROX1, ATOSA, MAPRE2, CLASP2, FAM219B, SORCS2, MPO, ZDHHC17, SHISA7, NOVA2, PPM1E, HEYL, INSM1, ZFP3, ZCCHC12,
SHD, ZIM2, GPM6A, MAGOH2P, TRIM52, SLC35F1, GPATCH8, ST8SIA3, PREX1, PIP4K2B, SLITRK2, OLIG2, PTPRD, HMGN2P15, RNF144A, TENM1, CACNA2D2, ZNF606, CILK1, DCLK1, ARMCX4, CBFA2T3, TFAP2B, RBBP6, ONECUT1,
PCYT1B, MMD, KIAA1549, MTMR4, ZC3H13, CEP95, EPC2, SON, GLRA2, SENP7, RP5-981L23.2, GABRA3, ATCAY, NUDT3, PDE9A, KIAA0408, USP43, GOLGA6L9, ATG2B, NOL4L, KCTD15, ZNF641, ARID1A, PAN3, PAIP2,
EPC1, PCLO, ATL1, SOX2, AFF2, CELF5, TCP11X2, TTC3, THSD7A, ZMAT1, MAGI1, ZNF711, MYEF2, CTNND2, GPRASP3, ADAM22, LUC7L3, SLC4A8, TMEM121B, KLHL14, ZNF134, RRN3P1, GRIA2, ZBED5, PLP1,
PHYHIPL, ZNF33A, CUX2, NCBP3, RNF146, TRIM9, PKIA, DDX17, TRIB2, DPY19L3, C2CD5, SORCS1, AGO4, KANSL1, NSG2, PEG3, BACH2, MAPK8, GLCCI1, KIDINS220, HDHD2, SUPT7L, RP3-403A15.5, TMTC4, CLASP1,
GABBR1, GRIA1, GTF2IP4, ZNF536, ANKRD10, ACKR1, KLHDC8A, TLE3, MSL2, FAM168A, BSN, MCF2L, LRRN3, ELAVL3, GTF2IP1, SMAD4, GNG2, MTMR10, ATP9A, RP11-835E18.4, ZNF781, DACH2, ZNF662, BHLHE22, RTN1,
SATB1, NXF2B, GNAL, ZNF354C, PMEPA1, ZIC2, HERC1, JAKMIP2, DLG3, RGS8, NES, NR2E1, RIMS3, NEUROD1, NIN, CORO2B, MAGEE2, ANKS1A, DMTF1, ARHGAP32, PPM1L, HECTD4, TNKS, SMG7, SCN3B
